S-adenosylmethionine-dependent methyltransferase activity (GO:0008757)
Mus musculus, miEAA, GO Annotations indirect mature

microRNAs (26):
mmu-miR-125b-5p, mmu-miR-329-3p, mmu-miR-152-3p, mmu-miR-24-3p, mmu-miR-1960, mmu-miR-3097-3p, mmu-let-7b-5p, mmu-miR-1896, mmu-miR-717, mmu-miR-15a-5p, mmu-miR-26a-5p, mmu-miR-3470b, mmu-miR-124-3p, mmu-miR-679-5p, mmu-miR-17-5p, mmu-miR-362-3p, mmu-miR-148b-3p, mmu-miR-466l-5p, mmu-miR-466n-5p, mmu-miR-3087-3p, mmu-miR-1950, mmu-miR-148a-3p, mmu-miR-669d-5p, mmu-miR-3473c, mmu-miR-1b-5p,
mmu-miR-760-5p
